Organism: Drosophila melanogaster
Source: Alliance of Genome Resources disease annotations
Evidence codes: IEA electronic annotation

Associated genes (6):
- Cat (Catalase): implicated via orthology, IEA based on CAT (Hsa)
- CatB (Catalase B): implicated via orthology, IEA based on CAT (Hsa)
- GC (gamma-glutamyl carboxylase): implicated via orthology, IEA based on GGCX (Hsa)
- Gpxl (Glutathione peroxidase-like): implicated via orthology, IEA based on GPX1 (Hsa)
- oxt (peptide O-xylosyltransferase): implicated via orthology, IEA based on XYLT1 (Hsa), XYLT2 (Hsa)
- Sod2 (Superoxide dismutase 2 (Mn)): implicated via orthology, IEA based on SOD2 (Hsa)

Disease: pseudoxanthoma elasticum
A connective tissue disease that is characterized by the accumulation of deposits of calcium and other minerals in elastic fibers, which are a component of connective tissue, this can result in changes in the skin, eyes, cardiovascular system and gastrointestinal system.
Identifier: DOID:2738
Synonyms: Groenblad-Strandberg syndrome; Gronblad Strandberg Syndrome; Incomplete Pseudoxanthoma Elasticum; PXE
Parent terms: is a autosomal recessive disease; is a vascular hemostatic disease; is a connective tissue disease; is a Skin Abnormalities; is a Genetic Skin Diseases
